PDIA3 (Homo sapiens): relations recorded in MSigDB transcription factor motif sets

PDIA3 has its expression controlled by ESRRA; GABPA; GABPB2; SF1; SP1; TFAP4.